iModulon: SG_3 iModulon
Species: Methylotuvimicrobium buryatense 5GB1
Database: iModulonDB, dataset modulome
Category: Uncharacterized
Method: independent component analysis of an RNA expression compendium
Expression variance explained: 0.38%

Member genes:
- EQU24_RS20580: hypothetical protein
